Cell type: Hematopoietic cells, Blood
Species: Mus musculus
Database: singleCellBase
Subtypes: Hematopoietic precursor cells; Quiescent HSC-enriched fraction; HSCs__he MPPs; Megakaryocyte erythrocyte progenitor (MEP); Common lymphocyte progenitor lineage (CLP; Hematopoietic stem and progenitor cells
Papers: Single-cell transcriptomics of 20 Mouse organs creates a Tabula Muris | Trajectory of chemical cocktail_induced neutrophil reprogramming
Tissue: Blood

Markers, PMID 30283141 (5):
Adgrg1 Cd34 Kit Mki67 Stmn1

Markers, PMID 30283141 (5):
- Adgrg1 (adhesion G protein-coupled receptor G1)
- Cd34 (CD34 antigen)
- Pdzk1ip1 (PDZK1 interacting protein 1)
- Kit (Kit proto-oncogene receptor tyrosine kinase)
- Ly6a (lymphocyte antigen 6 family member A)

Markers, PMID 30283141 (7):
Stmn1 Kit Adgrg1 Cd48 Flt3 Mki67 Cd34

Markers, PMID 30283141 (6):
- Klf1 (Kruppel-like transcription factor 1 (erythroid))
- Cd34 (CD34 antigen)
- Tgm2 (transglutaminase 2, C polypeptide)
- Adgrg1 (adhesion G protein-coupled receptor G1)
- Treml1 (triggering receptor expressed on myeloid cells-like 1)
- Kit (Kit proto-oncogene receptor tyrosine kinase)

Markers, PMID 30283141 (8):
Adgrg1 Cd34 Cd69 Ctsg Dntt Kit Ly6c2 Tyrobp

Markers, PMID 33302977 (10):
Cd34, Ctsg, Egfl7, Gfi1, Hoxa9, Lmo2, Ly6e, Myl10, Prtn3, Runx1
